# Halofantrine

Organism: Homo sapiens
Source: DSigDB
Evidence: approved drug, ChEMBL activity

Targets (2):
- HSP90AA1 (heat shock protein 90 alpha family class A member 1): AC50 7270.0 nM
- IDH1 (isocitrate dehydrogenase (NADP(+)) 1): Potency 14581.0 nM
